Extension of Telomeres
Homo sapiens, Harmonizome dataset Reactome Pathways 2014

Link: http://www.reactome.org/PathwayBrowser/#/R-HSA-180786
Set type: pathway

Genes (29):
APEX1, DKC1, DNA2, FEN1, LIG1, NHP2, PCNA, POLA1, POLA2, POLD1, POLD2, POLD3, POLD4, POLE, POLE2, PRIM1, PRIM2, RFC1, RFC2, RFC3, RFC4, RFC5, RPA1, RPA2, RPA3,
RUVBL1, RUVBL2, TERT, WRAP53
